Fc receptor mediated inhibitory signaling pathway
Mus musculus, Gene Ontology annotations

The series of molecular signals generated as a consequence of the binding of the Fc portion of an immunoglobulin by an Fc receptor capable of inhibiting an immune effector process contributing to an immune response. The Fc portion of an immunoglobulin is its C-terminal constant region.

Identifier: GO:0002774
Synonyms: Fc receptor mediated inhibitory signalling pathway; Fc-receptor mediated inhibitory signaling pathway
Parent terms: is a immune response-inhibiting cell surface receptor signaling pathway
Aspect: biological process
Evidence codes: IMP mutant phenotype

Genes annotated directly (1):
- Lyn (Lyn proto-oncogene, Src family tyrosine kinase): involved in, IMP PMID:16272347
